Organism: Rattus norvegicus
Source: miEAA, GO Annotations indirect mature

microRNAs (2):
rno-miR-34a-3p, rno-miR-200a-3p

microRNA set: positive regulation of branching involved in lung morphogenesis (GO:0061047)
